Transcription factor: ZNF662 (zinc finger protein 662)
Species: Homo sapiens
Database: ChEA3 tissue library, breast
Content: genes co-expressed with the factor in samples of this tissue

Co-expressed genes (300):
ZNF793, ZNF554, RPS6KA5, CHST6, ZNF665, SPEF2, ZNF383, CA5A, ZNF844, HEMK1, RNF125, AGO3, ZNF506, TCF23, C2orf92, ZNF264, ZNF154, TRMT9B, OLA1P3, HYKK, GABPB2, RP11-111M22.2, SLC25A16, MPV17L, RP11-568K15.1,
DRAXIN, ZNF8, RP11-169L17.3, ZNF667, NPFFR1, C5AR2, LAIR1, LRRC57, ABCA9, SLC35E3, RILPL2, RP11-2I17.1, CHST12, KIF6, USHBP1, PPP5D1P, DAPK2, STARD9, ZNF280D, ZBTB8A, GTF2IRD2, AC156455.2, CROCCP3, SAG, CRYZL1,
ASPA, BCL2L14, L3MBTL1, ZNF445, GPR82, ZFP14, AKR7L, MORN3, ZNF674, RP11-646I6.3, ZNF568, ZNF556, NPHP1, CFLAR, CFAP221, ZNF774, CYB5R5, GEMIN6, RP11-339B9.1, SCN3B, C3orf62, ZKSCAN3, CCDC30, KIR3DX1, RP11-231P20.2,
SCAI, RASGRP3, AICDA, TRMT10B, ZNF470, ZNF677, C2orf81, ZNF583, CNR2, BCLAF3, SNX29P2, TMEM236, LRIG2, ZNF345, LY6G5B, ZNF439, RP11-15G8.1, ELMOD3, RFTN2, PLCXD1, ZNF766, WTIP, ZNF713, ZNF891, HELB,
CCL16, CLNK, RABL2A, CERS5, KCNA7, SLC27A5, LASP1NB, SLC26A8, OR7D2, ZNF347, ZNF716, DNAH9, AP4S1, ZNF850, KLRD1, WDR31, PRND, SCAND2P, NSRP1, HAP1, BNIP3P28, LRCH3, HSD17B2, GOLGA8J, GTF2IP7,
FFAR4, HERC2P9, SLC7A14, DNAL1, CRX, CRYBB2P1, MRPS17P1, YIPF4, SMIM31, CEP126, MCF2L2, FTO, NMNAT1, SLC4A5, RPLP0P2, MTRFR, ZNF90P3, NANOG, EFHC1, IZUMO1, IDO2, KCNMB1, PEAK1, DPY19L2P2, GSTM2,
SEC14L6, HINFP, GOLGA2P5, LRRC2, CNKSR3, RASEF, ZBTB8B, CYP3A5, CFAP68, PRDM7, MTO1, LRTOMT, ATP1A4, NLGN4Y, DYNC2LI1, ZNF562, ACOT11, PKD1L2, TOGARAM2, PRKN, MTCO1P25, IGHVII-30-43, ZNF283, GALR1, RAD51D,
AS3MT, FRRS1L, CTD-2521M24.4, ZFPM2, CEP43, ZNF396, ARHGAP28, ACBD7, RP11-10O17.1, SMAD2, CCNB3P1, OR51E2, N4BP2L2, SEPTIN7P2, SPMIP8, ZNF835, RP11-308D16.2, TMEM266, ZNF528, CSPG4P12, ZNF826P, FAM153B, PATE4, ADCY2, EFCAB11,
APOBEC3D, TCEANC2, ZNF225, TLCD3B, ODF2L, NOS1, HIF3A, ASB18, CCDC180, SHROOM4, NCBP3, MITD1, DCDC1, ZNF765, DNAI4, CA14, SLC36A2, SSBP2, KCTD19, FGF13, AC007040.11, GATD1, LRRC74B, ART4, NICN1,
TSPAN10, RP11-455G16.1, AC016712.1, KCNJ5, CATSPER2, AVIL, CFAP69, ZNF549, RILPL1, HYAL4, MRNIP, PSPN, ABRAXAS1, MS4A10, ANKRD45, ZNF814, ASB3, AMY2B, ZNF843, RSPH3, AC008132.13, CCDC122, AC110926.4, FBXO48, RP5-859M6.1,
ZNF605, ATP1B4, ZNF829, OTUD6A, NPHP3, LRRTM4, ORAI2, MTND2P12, GIPR, FCRL2, PHYHD1, MYLK3, UNC13C, DNAAF1, YWHAQP5, ZNF69, SIGLEC8, KIAA2012, UQCRHL, RP11-586D19.1, RP1-34L19.1, NKAP, RP11-307A17.2, NOX4, SLC5A5,
MRLN, LRP2BP, ATP6AP1L, MED9, ZNF419, AGBL4, ATXN3, BSND, NPAP1, CACNG8, ZC3H12D, CORIN, XPNPEP3, NIBAN3, VSIG1, NLRP12, SLC25A34, SFI1, WHAMM, CCR4, CHRNA7, TCTN1, CCDC125, PRR23C, ZBTB25
